Liver
Mus musculus, miEAA, TransmiR Tissues precursor

microRNAs (827):
mmu-let-7a-1, mmu-let-7a-2, mmu-let-7b, mmu-let-7c-2, mmu-let-7e, mmu-let-7f-1, mmu-let-7f-2, mmu-let-7g, mmu-let-7i, mmu-let-7k, mmu-mir-100, mmu-mir-101a, mmu-mir-101b, mmu-mir-101c, mmu-mir-103-1, mmu-mir-103-2, mmu-mir-106b, mmu-mir-107, mmu-mir-10b, mmu-mir-1188, mmu-mir-1190, mmu-mir-1191b, mmu-mir-1192, mmu-mir-1198, mmu-mir-1199,
mmu-mir-12178, mmu-mir-12180, mmu-mir-12181, mmu-mir-12182, mmu-mir-12184, mmu-mir-12185, mmu-mir-12186, mmu-mir-12187, mmu-mir-12188, mmu-mir-12189, mmu-mir-12191, mmu-mir-12192, mmu-mir-12193, mmu-mir-12194, mmu-mir-12196, mmu-mir-12197, mmu-mir-12198, mmu-mir-12199, mmu-mir-122, mmu-mir-12200, mmu-mir-12201, mmu-mir-12202, mmu-mir-12203, mmu-mir-12205, mmu-mir-122b,
mmu-mir-124-3, mmu-mir-1247, mmu-mir-1249, mmu-mir-124b, mmu-mir-1258, mmu-mir-125a, mmu-mir-125b-1, mmu-mir-125b-2, mmu-mir-126a, mmu-mir-126b, mmu-mir-1271, mmu-mir-128-1, mmu-mir-128-2, mmu-mir-129-1, mmu-mir-129-2, mmu-mir-1291, mmu-mir-1306, mmu-mir-130a, mmu-mir-130b, mmu-mir-132, mmu-mir-133a-1, mmu-mir-133c, mmu-mir-137, mmu-mir-139, mmu-mir-140,
mmu-mir-141, mmu-mir-143, mmu-mir-145a, mmu-mir-146b, mmu-mir-147, mmu-mir-148a, mmu-mir-148b, mmu-mir-151, mmu-mir-152, mmu-mir-153, mmu-mir-15a, mmu-mir-15b, mmu-mir-16-1, mmu-mir-16-2, mmu-mir-1668, mmu-mir-17, mmu-mir-182, mmu-mir-183, mmu-mir-1839, mmu-mir-1843a, mmu-mir-1843b, mmu-mir-185, mmu-mir-186, mmu-mir-187, mmu-mir-188,
mmu-mir-1892, mmu-mir-1893, mmu-mir-1894, mmu-mir-1896, mmu-mir-1897, mmu-mir-1898, mmu-mir-18a, mmu-mir-1900, mmu-mir-1902, mmu-mir-1903, mmu-mir-1904, mmu-mir-1905, mmu-mir-1906-1, mmu-mir-190a, mmu-mir-190b, mmu-mir-191, mmu-mir-192, mmu-mir-1927, mmu-mir-1928, mmu-mir-1929, mmu-mir-1930, mmu-mir-1931, mmu-mir-1932, mmu-mir-1933, mmu-mir-1934,
mmu-mir-1936, mmu-mir-1938, mmu-mir-193a, mmu-mir-193b, mmu-mir-194-2, mmu-mir-1942, mmu-mir-1943, mmu-mir-1945, mmu-mir-1946b, mmu-mir-1947, mmu-mir-1948, mmu-mir-1949, mmu-mir-1950, mmu-mir-1951, mmu-mir-1955, mmu-mir-1956, mmu-mir-1958, mmu-mir-195a, mmu-mir-1960, mmu-mir-1961, mmu-mir-1962, mmu-mir-1963, mmu-mir-1964, mmu-mir-1966, mmu-mir-1967,
mmu-mir-1968, mmu-mir-196a-1, mmu-mir-1970b, mmu-mir-1970c, mmu-mir-1981, mmu-mir-1982, mmu-mir-1983, mmu-mir-19a, mmu-mir-19b-1, mmu-mir-1b, mmu-mir-200c, mmu-mir-203, mmu-mir-203b, mmu-mir-204, mmu-mir-207, mmu-mir-20a, mmu-mir-210, mmu-mir-211, mmu-mir-212, mmu-mir-2137, mmu-mir-2139, mmu-mir-218-1, mmu-mir-218-2, mmu-mir-219a-1, mmu-mir-219c,
mmu-mir-21a, mmu-mir-21c, mmu-mir-22, mmu-mir-23a, mmu-mir-23b, mmu-mir-24-1, mmu-mir-24-2, mmu-mir-25, mmu-mir-26a-1, mmu-mir-26a-2, mmu-mir-26b, mmu-mir-27a, mmu-mir-27b, mmu-mir-2861, mmu-mir-28a, mmu-mir-28c, mmu-mir-290b, mmu-mir-292b, mmu-mir-297a-2, mmu-mir-297a-3, mmu-mir-297a-4, mmu-mir-297b, mmu-mir-297c, mmu-mir-29a, mmu-mir-29b-1,
mmu-mir-29b-2, mmu-mir-29c, mmu-mir-301a, mmu-mir-301b, mmu-mir-3057, mmu-mir-3058, mmu-mir-3059, mmu-mir-3060, mmu-mir-3061, mmu-mir-3062, mmu-mir-3063, mmu-mir-3064, mmu-mir-3065, mmu-mir-3066, mmu-mir-3067, mmu-mir-3068, mmu-mir-3069, mmu-mir-3071, mmu-mir-3072, mmu-mir-3073a, mmu-mir-3073b, mmu-mir-3074-1, mmu-mir-3074-2, mmu-mir-3075, mmu-mir-3076,
mmu-mir-3077, mmu-mir-3079, mmu-mir-3082, mmu-mir-3083, mmu-mir-3083b, mmu-mir-3084-1, mmu-mir-3084-2, mmu-mir-3086, mmu-mir-3087, mmu-mir-3089, mmu-mir-3091, mmu-mir-3092, mmu-mir-3094, mmu-mir-3095, mmu-mir-3097, mmu-mir-3098, mmu-mir-3099, mmu-mir-30a, mmu-mir-30c-1, mmu-mir-30c-2, mmu-mir-30d, mmu-mir-30e, mmu-mir-31, mmu-mir-3101, mmu-mir-3102,
mmu-mir-3103, mmu-mir-3104, mmu-mir-3105, mmu-mir-3106, mmu-mir-3108, mmu-mir-3109, mmu-mir-3112, mmu-mir-3113, mmu-mir-32, mmu-mir-320, mmu-mir-322, mmu-mir-324, mmu-mir-326, mmu-mir-33, mmu-mir-330, mmu-mir-331, mmu-mir-335, mmu-mir-338, mmu-mir-339, mmu-mir-340, mmu-mir-341, mmu-mir-342, mmu-mir-343, mmu-mir-345, mmu-mir-346,
mmu-mir-3473a, mmu-mir-3473c, mmu-mir-3473d, mmu-mir-3473e, mmu-mir-3473f, mmu-mir-3473g, mmu-mir-3474, mmu-mir-34a, mmu-mir-351, mmu-mir-3535, mmu-mir-3547, mmu-mir-3569, mmu-mir-3572, mmu-mir-361, mmu-mir-3618, mmu-mir-362, mmu-mir-3620, mmu-mir-365-2, mmu-mir-374b, mmu-mir-375, mmu-mir-378a, mmu-mir-378b, mmu-mir-383, mmu-mir-3960, mmu-mir-3962,
mmu-mir-3965, mmu-mir-3967, mmu-mir-3968, mmu-mir-3969, mmu-mir-3971, mmu-mir-421, mmu-mir-423, mmu-mir-425, mmu-mir-449a, mmu-mir-449b, mmu-mir-449c, mmu-mir-450a-1, mmu-mir-450a-2, mmu-mir-450b, mmu-mir-455, mmu-mir-466a, mmu-mir-466b-1, mmu-mir-466b-2, mmu-mir-466b-3, mmu-mir-466b-4, mmu-mir-466b-5, mmu-mir-466b-6, mmu-mir-466b-7, mmu-mir-466b-8, mmu-mir-466c-1,
mmu-mir-466c-2, mmu-mir-466c-3, mmu-mir-466d, mmu-mir-466e, mmu-mir-466f-1, mmu-mir-466f-2, mmu-mir-466f-3, mmu-mir-466f-4, mmu-mir-466g, mmu-mir-466h, mmu-mir-466i, mmu-mir-466j, mmu-mir-466l, mmu-mir-466m, mmu-mir-466n, mmu-mir-466o, mmu-mir-466p, mmu-mir-467a-1, mmu-mir-467a-10, mmu-mir-467a-2, mmu-mir-467a-3, mmu-mir-467a-4, mmu-mir-467a-5, mmu-mir-467a-6, mmu-mir-467a-7,
mmu-mir-467a-8, mmu-mir-467a-9, mmu-mir-467b, mmu-mir-467c, mmu-mir-467d, mmu-mir-467e, mmu-mir-467h, mmu-mir-483, mmu-mir-484, mmu-mir-486a, mmu-mir-486b, mmu-mir-488, mmu-mir-489, mmu-mir-491, mmu-mir-496b, mmu-mir-497a, mmu-mir-497b, mmu-mir-499, mmu-mir-500, mmu-mir-501, mmu-mir-503, mmu-mir-5046, mmu-mir-505, mmu-mir-5098, mmu-mir-5100,
mmu-mir-5101, mmu-mir-5103, mmu-mir-5104, mmu-mir-5104b, mmu-mir-5107, mmu-mir-5112, mmu-mir-5113, mmu-mir-5114, mmu-mir-5116, mmu-mir-5121, mmu-mir-5122, mmu-mir-5123, mmu-mir-5124a, mmu-mir-5125, mmu-mir-5126, mmu-mir-5128, mmu-mir-5129, mmu-mir-5130, mmu-mir-5131, mmu-mir-5132, mmu-mir-5133, mmu-mir-5134, mmu-mir-5135, mmu-mir-5136, mmu-mir-532,
mmu-mir-542, mmu-mir-546, mmu-mir-5615-1, mmu-mir-5616, mmu-mir-5617, mmu-mir-5618, mmu-mir-5619, mmu-mir-5620, mmu-mir-5621, mmu-mir-5622, mmu-mir-5623, mmu-mir-5624, mmu-mir-5625, mmu-mir-5626, mmu-mir-5627, mmu-mir-568, mmu-mir-5709, mmu-mir-5710, mmu-mir-574, mmu-mir-592, mmu-mir-598, mmu-mir-615, mmu-mir-6236, mmu-mir-6241, mmu-mir-6339,
mmu-mir-6344, mmu-mir-6345, mmu-mir-6348, mmu-mir-6349, mmu-mir-6351, mmu-mir-6352, mmu-mir-6353, mmu-mir-6355, mmu-mir-6359, mmu-mir-6366, mmu-mir-6369, mmu-mir-6371, mmu-mir-6372, mmu-mir-6374, mmu-mir-6376, mmu-mir-6383, mmu-mir-6384, mmu-mir-6385, mmu-mir-6386, mmu-mir-6387, mmu-mir-6391, mmu-mir-6392, mmu-mir-6394, mmu-mir-6397, mmu-mir-6398,
mmu-mir-6399, mmu-mir-6400, mmu-mir-6402, mmu-mir-6403, mmu-mir-6405, mmu-mir-6407, mmu-mir-6409, mmu-mir-6414, mmu-mir-6415, mmu-mir-6417, mmu-mir-6418, mmu-mir-6516, mmu-mir-652, mmu-mir-653, mmu-mir-6537, mmu-mir-6538, mmu-mir-6539, mmu-mir-6541, mmu-mir-6546, mmu-mir-664, mmu-mir-669a-1, mmu-mir-669a-10, mmu-mir-669a-11, mmu-mir-669a-12, mmu-mir-669a-2,
mmu-mir-669a-3, mmu-mir-669a-4, mmu-mir-669a-5, mmu-mir-669a-6, mmu-mir-669a-7, mmu-mir-669a-8, mmu-mir-669a-9, mmu-mir-669b, mmu-mir-669c, mmu-mir-669d, mmu-mir-669d-2, mmu-mir-669e, mmu-mir-669f, mmu-mir-669g, mmu-mir-669h, mmu-mir-669i, mmu-mir-669j, mmu-mir-669k, mmu-mir-669l, mmu-mir-669m-1, mmu-mir-669m-2, mmu-mir-669n, mmu-mir-669o, mmu-mir-669p-1, mmu-mir-669p-2,
mmu-mir-670, mmu-mir-671, mmu-mir-6715, mmu-mir-674, mmu-mir-675, mmu-mir-6769b, mmu-mir-677, mmu-mir-678, mmu-mir-681, mmu-mir-686, mmu-mir-687, mmu-mir-688, mmu-mir-6896, mmu-mir-6897, mmu-mir-6898, mmu-mir-6899, mmu-mir-6900, mmu-mir-6901, mmu-mir-6902, mmu-mir-6903, mmu-mir-6904, mmu-mir-6905, mmu-mir-6906, mmu-mir-6907, mmu-mir-6908,
mmu-mir-6909, mmu-mir-691, mmu-mir-6910, mmu-mir-6911, mmu-mir-6912, mmu-mir-6913, mmu-mir-6914, mmu-mir-6915, mmu-mir-6916, mmu-mir-6917, mmu-mir-6918, mmu-mir-6919, mmu-mir-692-1, mmu-mir-692-2, mmu-mir-692-3, mmu-mir-6920, mmu-mir-6921, mmu-mir-6922, mmu-mir-6923, mmu-mir-6924, mmu-mir-6925, mmu-mir-6926, mmu-mir-6927, mmu-mir-6928, mmu-mir-6929,
mmu-mir-693, mmu-mir-6930, mmu-mir-6931, mmu-mir-6932, mmu-mir-6933, mmu-mir-6934, mmu-mir-6935, mmu-mir-6936, mmu-mir-6937, mmu-mir-6938, mmu-mir-6939, mmu-mir-694, mmu-mir-6940, mmu-mir-6942, mmu-mir-6943, mmu-mir-6944, mmu-mir-6945, mmu-mir-6946, mmu-mir-6947, mmu-mir-6948, mmu-mir-695, mmu-mir-6950, mmu-mir-6951, mmu-mir-6952, mmu-mir-6953,
mmu-mir-6954, mmu-mir-6955, mmu-mir-6956, mmu-mir-6957, mmu-mir-6958, mmu-mir-6959, mmu-mir-6960, mmu-mir-6961, mmu-mir-6962, mmu-mir-6963, mmu-mir-6964, mmu-mir-6965, mmu-mir-6966, mmu-mir-6967-1, mmu-mir-6967-2, mmu-mir-6968, mmu-mir-6969, mmu-mir-697, mmu-mir-6970, mmu-mir-6971, mmu-mir-6972, mmu-mir-6973a, mmu-mir-6975, mmu-mir-6976, mmu-mir-6977,
mmu-mir-6978, mmu-mir-6979, mmu-mir-698, mmu-mir-6984, mmu-mir-6985, mmu-mir-6986, mmu-mir-6987, mmu-mir-6988, mmu-mir-6989, mmu-mir-6990, mmu-mir-6991, mmu-mir-6992, mmu-mir-6993, mmu-mir-6994, mmu-mir-6995, mmu-mir-6996, mmu-mir-6997, mmu-mir-6998, mmu-mir-6999, mmu-mir-700, mmu-mir-7001, mmu-mir-7002, mmu-mir-7003, mmu-mir-7004, mmu-mir-7005,
mmu-mir-7006, mmu-mir-7007, mmu-mir-7008, mmu-mir-7009, mmu-mir-701, mmu-mir-7010, mmu-mir-7011, mmu-mir-7012, mmu-mir-7013, mmu-mir-7015, mmu-mir-7016, mmu-mir-7017, mmu-mir-7018, mmu-mir-7019, mmu-mir-702, mmu-mir-7020, mmu-mir-7021, mmu-mir-7022, mmu-mir-7023, mmu-mir-7024, mmu-mir-7025, mmu-mir-7026, mmu-mir-7027, mmu-mir-7028, mmu-mir-7029,
mmu-mir-7030, mmu-mir-7031, mmu-mir-7032, mmu-mir-7033, mmu-mir-7034, mmu-mir-7035, mmu-mir-7036a, mmu-mir-7036b, mmu-mir-7037, mmu-mir-7038, mmu-mir-7039, mmu-mir-704, mmu-mir-7040, mmu-mir-7041, mmu-mir-7042, mmu-mir-7043, mmu-mir-7044, mmu-mir-7045, mmu-mir-7046, mmu-mir-7047, mmu-mir-7048, mmu-mir-7049, mmu-mir-705, mmu-mir-7051, mmu-mir-7052,
mmu-mir-7053, mmu-mir-7054, mmu-mir-7055, mmu-mir-7057, mmu-mir-7059, mmu-mir-706, mmu-mir-7060, mmu-mir-7061, mmu-mir-7062, mmu-mir-7063, mmu-mir-7064, mmu-mir-7065, mmu-mir-7066, mmu-mir-7067, mmu-mir-7068, mmu-mir-7069, mmu-mir-707, mmu-mir-7070, mmu-mir-7071, mmu-mir-7072, mmu-mir-7073, mmu-mir-7074, mmu-mir-7075, mmu-mir-7076, mmu-mir-7077,
mmu-mir-7078, mmu-mir-7079, mmu-mir-708, mmu-mir-7080, mmu-mir-7081, mmu-mir-7082, mmu-mir-7083, mmu-mir-7084, mmu-mir-7085, mmu-mir-7086, mmu-mir-7087, mmu-mir-7088, mmu-mir-7089, mmu-mir-709, mmu-mir-7090, mmu-mir-7091, mmu-mir-7092, mmu-mir-7093, mmu-mir-7115, mmu-mir-7116, mmu-mir-7117, mmu-mir-7118, mmu-mir-7119, mmu-mir-717, mmu-mir-718,
mmu-mir-719, mmu-mir-721, mmu-mir-7212, mmu-mir-7215, mmu-mir-7216, mmu-mir-7219, mmu-mir-7223, mmu-mir-7224, mmu-mir-7225, mmu-mir-7226, mmu-mir-7227, mmu-mir-7231, mmu-mir-7235, mmu-mir-7236, mmu-mir-7237, mmu-mir-7240, mmu-mir-7243, mmu-mir-744, mmu-mir-7578, mmu-mir-760, mmu-mir-761, mmu-mir-762, mmu-mir-7646, mmu-mir-7647, mmu-mir-7648,
mmu-mir-7650, mmu-mir-7651, mmu-mir-7652, mmu-mir-7653, mmu-mir-7654, mmu-mir-7655, mmu-mir-7657, mmu-mir-7658, mmu-mir-7659, mmu-mir-7660, mmu-mir-7661, mmu-mir-7662, mmu-mir-7663, mmu-mir-7664, mmu-mir-7665, mmu-mir-7666, mmu-mir-7668, mmu-mir-7669, mmu-mir-7670, mmu-mir-7671, mmu-mir-7672, mmu-mir-7674, mmu-mir-7675, mmu-mir-7676-2, mmu-mir-7677,
mmu-mir-7678, mmu-mir-7679, mmu-mir-7682, mmu-mir-7684, mmu-mir-7687, mmu-mir-7688, mmu-mir-770, mmu-mir-7a-1, mmu-mir-7b, mmu-mir-802, mmu-mir-804, mmu-mir-8090, mmu-mir-8092, mmu-mir-8093, mmu-mir-8094, mmu-mir-8097, mmu-mir-8098, mmu-mir-8099-1, mmu-mir-8100, mmu-mir-8101, mmu-mir-8102, mmu-mir-8103, mmu-mir-8104, mmu-mir-8105, mmu-mir-8106,
mmu-mir-8107, mmu-mir-8108, mmu-mir-8109, mmu-mir-8110, mmu-mir-8111, mmu-mir-8112, mmu-mir-8114, mmu-mir-8115, mmu-mir-8116, mmu-mir-8118, mmu-mir-8119, mmu-mir-8120, mmu-mir-872, mmu-mir-873a, mmu-mir-876, mmu-mir-877, mmu-mir-879, mmu-mir-9-3, mmu-mir-92a-1, mmu-mir-92b, mmu-mir-93, mmu-mir-96, mmu-mir-9718, mmu-mir-9769, mmu-mir-98,
mmu-mir-99b, mmu-mir-9b-3
